Organism: Macaca mulatta
Source: Gene Ontology annotations
Aspect: biological process
Evidence codes: IEA electronic annotation

Genes annotated directly (1):
- DAB2IP (DAB2 interacting protein): involved in, IEA

Further genes annotated to more specific terms (3):
- SRGAP2 (SLIT-ROBO Rho GTPase activating protein 2)
- SUN1 (Sad1 and UNC84 domain containing 1)
- SUN2 (Sad1 and UNC84 domain containing 2)

GO term: cell motility involved in cerebral cortex radial glia guided migration
The movement of a cell along the process of a radial glial cell involved in cerebral cortex glial-mediated radial migration.
Identifier: GO:0021814
Synonyms: cell locomotion involved in cerebral cortex glial-mediated radial migration
Parent terms: is a cell motility; part of cerebral cortex radial glia-guided migration
Child terms with annotated genes: modulation of microtubule cytoskeleton involved in cerebral cortex radial glia guided migration (3)
